# motor behavior

Organism: Mus musculus
Source: Gene Ontology annotations
Aspect: biological process
Evidence codes: IDA direct assay; IEA electronic annotation; IGI genetic interaction; IMP mutant phenotype; ISO sequence orthology

The specific neuromuscular movement of a single organism in response to external or internal stimuli.

Genes annotated directly (35):
- Adarb1 (adenosine deaminase, RNA-specific, B1): acts upstream of or within, IMP PMID:20826656
- Atp1a3 (ATPase, Na+/K+ transporting, alpha 3 polypeptide): acts upstream of or within, IMP PMID:20850480; IMP PMID:23527305; IMP PMID:24983657; IMP PMID:25523819
- Atp1b2 (ATPase, Na+/K+ transporting, beta 2 polypeptide): acts upstream of or within, IMP PMID:7525597
- B4galnt1 (beta-1,4-N-acetyl-galactosaminyl transferase 1): acts upstream of or within, IGI with Naglu PMID:22867887
- Bcl7a (B cell CLL/lymphoma 7A): acts upstream of or within, IMP PMID:29213114
- Borcs7 (BLOC-1 related complex subunit 7): acts upstream of or within, IMP PMID:30067980
- Cntnap2 (contactin associated protein-like 2): involved in, IMP PMID:26273832; IMP PMID:29300891; IMP PMID:30816216; IMP (part of cerebellum development) PMID:32675284
- Dctn1 (dynactin 1): involved in, IEA; ISO
- Elp6 (elongator acetyltransferase complex subunit 6): acts upstream of or within, IMP PMID:30097576; IMP PMID:35698786
- Ext1 (exostosin glycosyltransferase 1): acts upstream of or within, IMP (part of behavior) PMID:22411800
- Fmc1 (formation of mitochondrial complex V assembly factor 1): acts upstream of or within, IMP PMID:38693257
- Gabrb3 (GABRB3, gamma-aminobutyric acid type A receptor subunit beta 3): acts upstream of or within, IMP PMID:16168624; IMP PMID:17156762; IMP PMID:20699105; IMP PMID:9763493
- Gba1 (glucosylceramidase beta 1): acts upstream of or within, IMP PMID:17954912
- Gmppa (GDP-mannose pyrophosphorylase A): acts upstream of or within, IMP PMID:33755596
- Grpr (gastrin releasing peptide receptor): involved in, IMP PMID:26658875
- Iglon5 (IgLON family member 5): acts upstream of or within, IMP PMID:38370417; IMP PMID:38657185
- Kcnq2 (potassium voltage-gated channel, subfamily Q, member 2): acts upstream of or within, IMP PMID:19453707
- Litchi (long non-coding RNA in Chat intron): acts upstream of or within, IMP PMID:38433925
- Lonrf2 (LON peptidase N-terminal domain and ring finger 2): acts upstream of or within, IMP PMID:37474791
- Mdga2 (MAM domain containing glycosylphosphatidylinositol anchor 2): acts upstream of or within, IMP PMID:29518482
- Mfsd2a (MFSD2 lysolipid transporter A, lysophospholipid): acts upstream of or within, IMP PMID:23209793
- Mfsd8 (major facilitator superfamily domain containing 8): acts upstream of or within, IDA PMID:35025759; IMP PMID:35025759
- Naglu (alpha-N-acetylglucosaminidase (Sanfilippo disease IIIB)): acts upstream of or within, IGI with B4galnt1 PMID:22867887; IGI with Sgsh PMID:22867887
- Nr3c1 (nuclear receptor subfamily 3, group C, member 1): involved in, IMP PMID:29890290
- Pfkfb3 (6-phosphofructo-2-kinase/fructose-2,6-biphosphatase 3): acts upstream of or within, IMP PMID:35087090
- Pmp22 (peripheral myelin protein 22): acts upstream of or within, IMP PMID:12359155; IMP PMID:16436605
- Pomc (pro-opiomelanocortin-alpha): involved in, ISO
- Prkaa1 (protein kinase, AMP-activated, alpha 1 catalytic subunit): involved in, IEA; ISO
- Sgsh (N-sulfoglucosamine sulfohydrolase (sulfamidase)): acts upstream of or within, IGI with Naglu PMID:22867887
- Slc1a1 (solute carrier family 1 (neuronal/epithelial high affinity glutamate transporter, system Xag), member 1): involved in, IMP PMID:28886095; IMP PMID:29229708
- Spg11 (SPG11, spatacsin vesicle trafficking associated): acts upstream of or within, IMP PMID:28237315
- Tuba1a (tubulin, alpha 1A): involved in, IMP PMID:32184299
- Vps13a (vacuolar protein sorting 13A): acts upstream of or within, IMP PMID:26921443
- Vps54 (VPS54 GARP complex subunit): involved in, IMP PMID:29890290
- Wdr47 (WD repeat domain 47): acts upstream of or within, IMP PMID:29078390

Further genes annotated to more specific terms (5):
- Grp (gastrin releasing peptide)
- Kcnq3 (potassium voltage-gated channel, subfamily Q, member 3)
- Ndufs4 (NADH:ubiquinone oxidoreductase core subunit S4)
- Grcc10 (gene rich cluster, C10 gene)
- Dpp4 (dipeptidylpeptidase 4)

Identifier: GO:0061744
Parent terms: is a behavior
Child terms with annotated genes: psychomotor behavior (8)
